# ZNF100 (zinc finger protein 100)

Organism: Homo sapiens
Source: ChEA3 tissue library, cervix
Content: genes co-expressed with the factor in samples of this tissue

Co-expressed genes (300):
ARHGEF26, PEAK3, CD47, PTAFR, LANCL3, RP11-38O23.4, ZNF568, GPR85, KCNJ15, CD226, PRKCB, KCNJ3, RP11-217O12.1, JKAMP, SLC3A1, RP11-113I24.1, MAP3K7CL, ERAP2, PDGFA, MARVELD3, AARD, RPS6KA6, DNMT3A, SDC3, BTBD9,
TRAPPC2B, SYT14, EYA1, MARVELD2, CTD-2061E19.1, AICDA, RP11-347C12.3, CHST5, TBXAS1, RP11-473P24.2, CNKSR2, PLA2G2D, FBXO48, CYP20A1, GABBR2, ARID3A, ZNF414, VSIG4, TMBIM4, CYB5A, ABCB5, IL5RA, CAMK2B, ACSL6, PCDH9,
SENP2, HEPACAM, NT5DC3, GRM3, CSF2RA, BCDIN3D, RPLP0P2, SLC11A1, ETV3, DCUN1D3, MRPS17P1, GTF2H5, RP11-791G16.2, ABRACL, CLEC10A, PTGIR, HS3ST3B1, RBPJ, ACVR2A, TSLIG1, UNGP1, VSNL1, FCN1, YWHAQP5, DPPA4,
ZNF527, SSH1, RP11-270M14.1, SCYL3, PFDN4, UBTFL9, TRMT9B, PCDHB11, SAG, RP11-7D5.2, FYTTD1, RUNX3, LY86, ZNF615, MR1, SPACA7, SHLD1, CTSLP2, TOX4, NCF2, COMMD10, SLC24A4, RPL10P3, NLRP3, RNF144B,
TIMM21, RALYL, RP11-20O24.1, CCR4, RAB21, MRPS23, LRAT, DOCK8, CHURC1-FNTB, CSTA, XRCC4, FGF23, HCAR1, CABYR, RP11-43P5.1, HRG, TNFAIP8, PARD6B, KLLN, RPL34P26, CCDC170, SLA, SDHD, MAFF, CD33,
FLT3LG, RNFT1, AC073055.2, EFCAB11, TLR2, RNASE6, LRRC25, TNFSF13B, CCNB3P1, CRIPT, RPL29P25, TNFRSF9, TPMT, SNX22, C5orf58, GIMAP7, CCDC27, RPL21P10, HSH2D, RP11-15G8.1, PDE6B, LY9, RP11-93O17.2, NDUFB5, ABHD18,
GPALPP1, CPPED1, ZNF280B, RPL7P13, FPR2, ZNF90, CRX, RSRC1, SINHCAFP3, ARHGDIB, FBXO33, CTD-2090I13.3, MS4A6A, CRB1, ADTRP, BMPR1B, PCDHGA10, IL1B, S100A12, NDUFB1, CPB1, ZNF506, NIPSNAP3A, GAPT, RPL21P111,
FRMPD1, ZNF600, MPZL3, TMEM273, MTCO2P12, RAD51C, PCYT1B, STAP2, NEUROD2, FCGR3A, DSE, TNFSF15, MYO9A, ZNF567, RP11-275I14.2, HYLS1, CD1C, SHOX, RPGRIP1, PHAX, LEP, UQCRHL, AGBL2, GPR157, PKNOX1,
RP11-203F10.6, CD58, RP11-588L15.1, DAPP1, TRA2A, FGL2, LGALS2, TLR8, AP005901.1, LPAR4, ST18, LRRC69, DAW1, CD36, CHRNB1, RCSD1, SERPINB8, PIK3AP1, CDKAL1, RHOH, SLC31A2, ENY2, PDCD6IPP2, STAG2, ZNF660,
GSKIP, NPL, RPS18P13, RP11-503N18.5, TBCCD1, QPCT, SLX4IP, RPS27L, CYP1A2, VNN1, LIMS1, AL513523.1, AL513523.2, ZNF688, LINC03042, CTSS, AC091633.2, AC111200.2, LYPD5, AFF3, CLEC4E, PAK3, NAT1, CTD-2651B20.5, PIK3R5,
ATP6V1D, C3orf70, CACNG2, ZPR1, BCL2A1, BCL10, PCDHB9, LRRC36, KIAA1210, AC005262.4, LILRA1, GCNT4, APOBEC3D, SLC15A1, SERPINA1, CCRL2, CAPZA2, CLDND1, MS4A7, PBDC1, CARD16, PCDH11X, CALCOCO2, NACA3P, DISP2,
RP11-209A2.1, NPFFR1, EAF2, FCAR, ATAD3C, ZEB2, PPIG, CADM1, ZNF665, SOX11, PKIB, RP11-112N23.1, NAPG, WNT3, CLEC12A, MRPS33, SORL1, GMFG, SLC29A4, BIRC3, AHDC1, MS4A2, RP11-524O24.2, AOAH, PTPN2
